# hsa-miR-3200-5p

Organism: Homo sapiens
Source: DIANA-TarBase v9

Targets supported by HITS-CLIP (368):
ABCB1, ABHD13, ABHD2, ACAP3, ACTN4, ACTR1B, ACTR3B, ADARB1, AGO2, AKAP11, AKAP12, AMER2, AMPH, ANAPC4, ANP32B, AP3S2, ARFGEF2, ARFGEF3, ARFIP1, ARHGAP10, ARHGAP23, ARHGAP32, ARHGAP5, ARHGEF11, ARHGEF7,
ARIH1, ARMCX3, ARPC2, ARPIN-AP3S2, ARSD, ART3, ASCC3, ASXL2, ATF7, ATF7IP, ATP9A, ATRN, BAP1, BCL2L2-PABPN1, BCL9, BCOR, BDP1, BIRC6, BLTP2, BMPR2, BNIP3, BRD2, C1orf21, C1QL2, C2CD5,
CACNA1A, CACNA1D, CACNB4, CADM2, CALU, CAMLG, CAPRIN2, CASK, CAVIN2, CCDC28A, CCDC66, CCT5, CCT6A, CD9, CDC42SE2, CDH2, CEP192, CFH, CHD2, CHD8, CHMP2B, CKAP5, CLIP1, CPSF2, CPSF6,
CREBRF, CRELD1, CTDSPL2, CTNNB1, CTNND1, CTTNBP2, CUL2, CUTA, CYFIP2, DCTN2, DDX1, DDX3Y, DENND5B, DHPS, DMAC2, DNAJB2, DNAJC13, DNM2, DOCK3, DPY19L4, DPYSL2, DR1, DTX3, DYNC1H1, EDEM3,
EFTUD2, EIF3A, EIF4H, ELOVL4, EML2, ENSG00000228144, ENSG00000283228, ENSG00000284461, ENSG00000285589, ENSG00000288550, ENSG00000288635, ENSG00000288683, ENSG00000288698, ENSG00000289697, ENTPD4, ENTPD6, EPB41, EPN1, EPN2, ERBIN, ERI3, FAM131B, FAM135B, FAM168B, FAM171A1,
FAM216A, FAM234B, FAXC, FN1, FNBP1, FRMD4A, FRS2, FRY, G3BP1, GABBR1, GABRA2, GABRA3, GABRA5, GABRB3, GAD1, GAPVD1, GIGYF2, GLRA1, GNAS, GNB4, GNS, GPCPD1, GRIA3, HARS2, HECTD1,
HERC1, HLA-A, HLF, HMGXB3, HSPA13, HSPH1, HYOU1, IARS1, ICA1, IL1RAP, ILF3, INA, INSR, INTS6, IQSEC2, ITGA6, KALRN, KANSL1, KANSL2, KAT6A, KATNAL1, KCNH1, KCNJ3, KCNMA1, KCNQ2,
KHDC4, KIAA0319L, KIF1B, KIF2A, KLF12, KLHL11, KLHL24, KLHL4, KMT2A, LAMC1, LCOR, LIG3, LIN7C, LIX1, LMO4, LNPEP, LPIN2, LRP6, MADD, MAP3K12, MAP7D2, MAT2B, MEAF6, MET, MFAP1,
MIER3, MINDY3, MMP16, MSL2, MTMR4, MTSS1, MYSM1, NAA30, NACC2, NBEA, NCBP3, NCKAP5, NCOA6, NDUFB5, NF1, NIPSNAP2, NKRF, NOVA1, NRP2, NRXN3, OLA1, OLFM3, OXCT1, OXSR1, PABPC1,
PABPN1, PACSIN1, PAK3, PALS1, PAN2, PCCB, PCDHGC5, PCLO, PCYOX1, PEAK1, PEG3, PGRMC1, PHF21A, PIGO, PIK3CB, PLCG1, POLR2B, POLR3B, PORCN, PPM1A, PPP3CA, PRKDC, PRUNE1, PTGES3, PTPN11,
PTPN12, PTPRD, PTPRT, PURB, PWP1, RAB4A, RABGAP1, RABGEF1, RALB, RAPGEF2, RBM25, RCN2, RFX3, RGS7BP, RIF1, RLIM, ROCK1, RPAP1, RPAP2, RRAGC, RSBN1L, RSRC2, RTRAF, RUNDC1, RUNX1T1,
RYR2, SASH1, SBF2, SCN3A, SEC13, SEC22C, SEC23A, SEC24A, SETD5, SETX, SF3A1, SHANK2, SHPRH, SKIL, SLAIN2, SLC17A6, SLC25A36, SLC2A13, SLC32A1, SLC39A6, SLC71A2, SLF2, SLK, SMAD5, SMARCA2,
SNRPA, SON, SOS1, SPAG7, SPOCK2, SPRED1, SPTAN1, ST7, STOM, STRBP, STX16, STX16-NPEPL1, SV2A, SYNM, SYNPO2, SYNRG, TAF10, TBC1D10B, TCF12, TDP2, TM9SF2, TMBIM4, TMEM170B, TMOD2, TMTC1,
TMX2-CTNND1, TOGARAM1, TPR, TRA2B, TRAPPC12, TRIP11, TRMT11, TSHZ1, TTC7B, TTLL1, TUBA8, TUBB, UBAP2, UBAP2L, UBE3C, UBR1, UBR3, UBR5, USP15, VGF, VPS13A, VPS13B, VPS13C, WBP11, WDR48,
WDR7, WWTR1, XPO6, YEATS2, YTHDC2, YWHAB, YWHAH, ZCCHC10, ZEB2, ZFAND6, ZFHX3, ZFY, ZFYVE16, ZMYM4, ZMYND11, ZNF398, ZNF451, ZW10
